NCI-H1355
Homo sapiens, Harmonizome dataset Sanger Dependency Map Cancer Cell Line Proteomics

Link: https://cellmodelpassports.sanger.ac.uk/passports/SIDM00645
Set type: cell line
Association: gene-cell line associations by differential expression of genes across cell lines
Measurement: protein expression by mass spectrometry

Higher abundance (100):
MED4, NR2C2AP, TPD52, AKR1D1, IRAK1, PROCR, LPGAT1, HSPA2, SPAG7, CHTOP, WDR48, CCNL2, FAM114A1, TCHH, GCLM, B3GALT6, FKBP2, ERP29, KCMF1, IL18, NIT1, RAD18, CCS, FLRT3, GOPC,
APP, AKR1C1, ANAPC7, MEN1, MUC3A, HEXIM1, UBE4B, CDC42BPB, MUC5B, PDLIM5, CTH, LARP4, CBR1, CENPB, CCAR1, YBEY, TKFC, NUMBL, CYP24A1, PRKAB1, STK3, KRT80, CNPY2, PDS5A, CPS1,
TSLIG2, TBK1, SLC39A10, TXNRD1, BTAF1, ANKRD13A, TUB, AACS, ZFYVE19, UGDH, SLC30A9, MAP7, NUDT9, NFU1, CHD7, CEP250, PON2, NRGN, PGRMC2, BACC1, ATRN, ZBTB32, CFAP20, SP1, CLU,
MPZL1, MAPT, ZNF629, ATP2A2, LLPH, TTTY16, WDR3, HID1, PRDX1, SLC30A1, MAP2K4, GNPNAT1, PDXK, UBL7, AIMP1, NAA20, SF3B5, SUGP1, ACTN2, FDX1, SRXN1, C12orf43, PTP4A2, GSR, AGFG1

Lower abundance (97):
- ABHD16A (abhydrolase domain containing 16A, phospholipase)
- ACTR6 (actin related protein 6)
- AFAP1 (actin filament associated protein 1)
- AFAP1L2 (actin filament associated protein 1 like 2)
- AGPAT5 (1-acylglycerol-3-phosphate O-acyltransferase 5)
- AKT2 (AKT serine/threonine kinase 2)
- ANXA6 (annexin A6)
- APOLD1 (apolipoprotein L domain containing 1)
- ARHGEF16 (Rho guanine nucleotide exchange factor 16)
- ARL1 (ARF like GTPase 1)
- AVL9 (AVL9 cell migration associated)
- AXL (AXL receptor tyrosine kinase)
- BLOC1S4 (biogenesis of lysosomal organelles complex 1 subunit 4)
- C15orf62 (chromosome 15 open reading frame 62)
- CARS2 (cysteinyl-tRNA synthetase 2, mitochondrial)
- CBX4 (chromobox 4)
- CD47 (CD47 molecule)
- CENPE (centromere protein E)
- COL1A1 (collagen type I alpha 1 chain)
- CPSF3 (cleavage and polyadenylation specific factor 3)
- CYBRD1 (cytochrome b reductase 1)
- DAPK1 (death associated protein kinase 1)
- DDX50 (DExD-box helicase 50)
- DYNLL1P7 (dynein light chain LC8-type 1 pseudogene 7)
- ECSIT (ECSIT signaling integrator)
- ENPP4 (ectonucleotide pyrophosphatase/phosphodiesterase 4)
- EPB41 (erythrocyte membrane protein band 4.1)
- EPB41L2 (erythrocyte membrane protein band 4.1 like 2)
- ERCC6L (ERCC excision repair 6 like DNA helicase)
- FIS1 (fission, mitochondrial 1)
- GDAP2 (ganglioside induced differentiation associated protein 2)
- GLMP (glycosylated lysosomal membrane protein)
- GLYR1 (glyoxylate reductase 1 homolog)
- GOLGA1 (golgin A1)
- HK1 (hexokinase 1)
- HLA-B (major histocompatibility complex, class I, B)
- HLA-H (major histocompatibility complex, class I, H (pseudogene))
- HNRNPA3 (heterogeneous nuclear ribonucleoprotein A3)
- ILF2 (interleukin enhancer binding factor 2)
- IPO7 (importin 7)
- KBTBD2 (kelch repeat and BTB domain containing 2)
- KIF15 (kinesin family member 15)
- KMT2A (lysine methyltransferase 2A)
- KRT33B (keratin 33B)
- LAMP1 (lysosome associated membrane protein 1)
- LMNB1 (lamin B1)
- LMNB2 (lamin B2)
- LOC101928572 (uncharacterized LOC101928572)
- LRRC1 (leucine rich repeat containing 1)
- LSG1 (large 60S subunit nuclear export GTPase 1)
- MAPK14 (mitogen-activated protein kinase 14)
- MB (myoglobin)
- MCCC1 (methylcrotonyl-CoA carboxylase subunit 1)
- MON2 (MON2 regulator of endosome-to-Golgi trafficking)
- MRM1 (mitochondrial rRNA methyltransferase 1)
- MRPL37 (mitochondrial ribosomal protein L37)
- MRPS35 (mitochondrial ribosomal protein S35)
- MYL11 (myosin light chain 11)
- NELFB (negative elongation factor complex member B)
- NNT (nicotinamide nucleotide transhydrogenase)
- OXCT1 (3-oxoacid CoA-transferase 1)
- PABPN1 (poly(A) binding protein nuclear 1)
- PALS2 (protein associated with LIN7 2, MAGUK p55 family member)
- PDS5B (PDS5 cohesin associated factor B)
- PHC3 (polyhomeotic homolog 3)
- PIGO (phosphatidylinositol glycan anchor biosynthesis class O)
- PNMA1 (PNMA family member 1)
- POLR2L (RNA polymerase II, I and III subunit L)
- PRPF19 (pre-mRNA processing factor 19)
- RAB6B (RAB6B, member RAS oncogene family)
- RAB7A (RAB7A, member RAS oncogene family)
- RAE1 (ribonucleic acid export 1)
- RALY (RALY heterogeneous nuclear ribonucleoprotein)
- RALYL (RALY RNA binding protein like)
- RANBP10 (RAN binding protein 10)
- RCL1 (RNA terminal phosphate cyclase like 1)
- RNF149 (ring finger protein 149)
- RRP8 (ribosomal RNA processing 8)
- SAAL1 (serum amyloid A like 1)
- SATB1 (SATB homeobox 1)
- SEPHS2 (selenophosphate synthetase 2)
- SGPL1 (sphingosine-1-phosphate lyase 1)
- SIRT3 (sirtuin 3)
- SLC25A46 (solute carrier family 25 member 46)
- SLC7A3 (solute carrier family 7 member 3)
- SMPD4 (sphingomyelin phosphodiesterase 4)
- SPG21 (SPG21 abhydrolase domain containing, maspardin)
- SYNCRIP (synaptotagmin binding cytoplasmic RNA interacting protein)
- SYTL2 (synaptotagmin like 2)
- THOC2 (THO complex subunit 2)
- TNFAIP2 (TNF alpha induced protein 2)
- TP53 (tumor protein p53)
- TWNK (twinkle mtDNA helicase)
- VRK1 (VRK serine/threonine kinase 1)
- WDR76 (WD repeat domain 76)
- ZNF185 (zinc finger protein 185 with LIM domain)
- ZNF512 (zinc finger protein 512)
